Organism: Homo sapiens
Source: miEAA, GO Annotations indirect mature

microRNAs (72):
hsa-miR-6130, hsa-miR-4481, hsa-miR-24-3p, hsa-miR-766-3p, hsa-miR-4723-5p, hsa-miR-6748-3p, hsa-miR-4725-3p, hsa-miR-7106-5p, hsa-miR-6870-5p, hsa-miR-6780b-5p, hsa-miR-765, hsa-miR-6873-5p, hsa-miR-6133, hsa-miR-6783-5p, hsa-miR-4325, hsa-miR-6129, hsa-miR-4739, hsa-miR-665, hsa-miR-4446-5p, hsa-miR-1296-3p, hsa-miR-4772-3p, hsa-miR-4779, hsa-miR-98-5p, hsa-miR-30d-5p, hsa-miR-30e-5p,
hsa-miR-30c-5p, hsa-miR-5010-5p, hsa-miR-7111-5p, hsa-miR-6758-5p, hsa-miR-215-5p, hsa-miR-5196-5p, hsa-miR-5698, hsa-miR-6127, hsa-miR-6890-3p, hsa-miR-4428, hsa-miR-4472, hsa-miR-4756-5p, hsa-miR-5688, hsa-miR-4433b-3p, hsa-miR-7-1-3p, hsa-miR-4433a-3p, hsa-miR-4271, hsa-miR-4510, hsa-miR-339-5p, hsa-miR-1275, hsa-miR-6892-3p, hsa-miR-4793-3p, hsa-miR-30a-5p, hsa-miR-3925-3p, hsa-miR-1304-3p,
hsa-miR-30b-5p, hsa-miR-192-5p, hsa-miR-4665-5p, hsa-miR-642a-5p, hsa-miR-302c-5p, hsa-miR-1321, hsa-miR-10a-3p, hsa-miR-4447, hsa-miR-4747-5p, hsa-miR-625-5p, hsa-miR-4284, hsa-miR-7-2-3p, hsa-miR-3679-3p, hsa-miR-495-3p, hsa-miR-8057, hsa-miR-552-5p, hsa-miR-4525, hsa-miR-5584-3p, hsa-miR-2276-5p, hsa-miR-4533, hsa-miR-4745-5p, hsa-miR-6825-5p

microRNA set: regulation of cell cycle phase transition (GO:1901987)
